# PD084036

Organism: Homo sapiens
Source: Probes & Drugs

Targets (5):
- MMP2 (matrix metallopeptidase 2): biochemical pActivity 7.11
- MMP13 (matrix metallopeptidase 13): biochemical pActivity 6.94
- MMP14 (matrix metallopeptidase 14): biochemical pActivity 6.11
- MMP1 (matrix metallopeptidase 1): biochemical pActivity 5.14
- ADAM17 (ADAM metallopeptidase domain 17): biochemical pActivity 8.68
